Organism: Rattus norvegicus
Source: miRDB v6.0
Method: targets predicted by MirTarget, scored from 50 to 100; a score above 80 is most likely real

Predicted targets, score 80 to 90 (35):
- Ark2c (arkadia (RNF111) C-terminal like ring finger ubiquitin ligase 2C)
- Asf1a (anti-silencing function 1A histone chaperone)
- Atrn (attractin)
- Bckdha (branched chain keto acid dehydrogenase E1 subunit alpha)
- Cbll1 (Cbl proto-oncogene like 1)
- Cdc42ep3 (CDC42 effector protein 3)
- Cnpy3 (canopy FGF signaling regulator 3)
- Csde1 (cold shock domain containing E1)
- Cyp7b1 (cytochrome P450 family 7 subfamily B member 1)
- Dnm3 (dynamin 3)
- Eya3 (EYA transcriptional coactivator and phosphatase 3)
- Fbxl3 (F-box and leucine-rich repeat protein 3)
- Fcgrt (Fc gamma receptor and transporter)
- Gng7 (G protein subunit gamma 7)
- Grid2 (glutamate ionotropic receptor delta type subunit 2)
- Hapstr1 (HUWE1 associated protein modifying stress responses)
- Icos (inducible T-cell co-stimulator)
- Igsf10 (immunoglobulin superfamily, member 10)
- Ints2 (integrator complex subunit 2)
- Lyrm9 (LYR motif containing 9)
- Mast3 (microtubule associated serine/threonine kinase 3)
- Mier1 (MIER1 transcriptional regulator)
- Nod1 (nucleotide-binding oligomerization domain containing 1)
- Osbpl2 (oxysterol binding protein-like 2)
- Oxct1 (3-oxoacid CoA transferase 1)
- Pes1 (pescadillo ribosomal biogenesis factor 1)
- Plxna2 (plexin A2)
- Ppp1r14d (protein phosphatase 1, regulatory (inhibitor) subunit 14D)
- Ptgfrn (prostaglandin F2 receptor inhibitor)
- Rgs20 (regulator of G-protein signaling 20)
- Shpk (sedoheptulokinase)
- Smim7 (small integral membrane protein 7)
- Sv2b (synaptic vesicle glycoprotein 2b)
- Tlx1 (T-cell leukemia, homeobox 1)
- Zfp629 (zinc finger protein 629)

Predicted targets, score 90 to 100 (10):
Arhgap21, Clasp2, Cyrib, Faim2, Itgb1bp1, Mcemp1, Mllt1, R3hdm1, Samd4a, Ss18

microRNA: rno-miR-3552
